Disease: Li-Fraumeni syndrome 1
Species: Mus musculus
Database: Rat Genome Database disease ontology annotations
Description: A Li-Fraumeni syndrome that has material basis in heterozygous mutation in the TP53 gene on chromosome 17p13.1.
Identifier: DOID:0111503
Synonyms: LFS1
Parent terms: is a Li-Fraumeni syndrome
Evidence codes: IAGP association of genotype and phenotype; ISO sequence orthology

Genes annotated directly (4):
- Chek2 (checkpoint kinase 2): ISO from ClinVar PMID:10617473
- Trp53 (transformation related protein 53): IAGP from MouseDO; ISO from OMIM; ISO from ClinVar PMID:10206274; 2 more
- Thumpd1 (THUMP domain containing 1): ISO from OMIM
- Supt16 (SPT16, facilitates chromatin remodeling subunit): ISO from ClinVar PMID:25741868
